Organism: Mus musculus
Source: Enrichr library MGI Mammalian Phenotype Level 4 2024
Set type: genes associated with a phenotype
Resource: http://www.informatics.jax.org/

Genes (11):
- Dok2 (docking protein 2)
- Ffar2 (free fatty acid receptor 2)
- Fut7 (fucosyltransferase 7)
- Il12b (interleukin 12b)
- Il23a (interleukin 23, alpha subunit p19)
- Ltb4r1 (leukotriene B4 receptor 1)
- Mir223 (microRNA 223)
- Rigi (RNA sensor RIG-I)
- Sell (selectin, lymphocyte)
- Smpd1 (sphingomyelin phosphodiesterase 1, acid lysosomal)
- Stat6 (signal transducer and activator of transcription 6)

Gene set: Abnormal Granulocyte Physiology MP:0002462
